GO term: response to acidic pH
Species: Homo sapiens
Database: Gene Ontology annotations
Description: Any process that results in a change in state or activity of a cell or an organism (in terms of movement, secretion, enzyme production, gene expression, etc.) as a result of a pH stimulus with pH < 7. pH is a measure of the acidity or basicity of an aqueous solution.
Identifier: GO:0010447
Parent terms: is a response to pH
Child terms with annotated genes: cellular response to acidic pH (22)
Aspect: biological process
Evidence codes: IDA direct assay; IEA electronic annotation; IMP mutant phenotype; ISS sequence or structural similarity

Genes annotated directly (9):
- GPR151 (G protein-coupled receptor 151): involved in, IMP PMID:31119277
- CTSS (cathepsin S): involved in, IDA PMID:22864553
- GPR65 (G protein-coupled receptor 65): involved in, IDA PMID:15618224
- SST (somatostatin): involved in, IEA
- LGMN (legumain): involved in, IDA PMID:18374643; ISS (occurs in brain; occurs in kidney); ISS (occurs in cerebral cortex; happens during late adult stage; occurs in kidney; occurs in hippocampal formation; happens during late adult stage) PMID:25326800; ISS (regulates cysteine-type endopeptidase activity) PMID:9065484
- GPR4 (G protein-coupled receptor 4): involved in, IMP PMID:12955148; IDA PMID:17462861; IDA PMID:22110680
- SERPINF1 (serpin family F member 1): involved in, IEA
- SLC9A1 (solute carrier family 9 member A1): involved in, IDA PMID:8901634; IEA
- GPR31 (G protein-coupled receptor 31): involved in, IDA PMID:31119277

Further genes annotated to more specific terms (19):
- ASIC2 (acid sensing ion channel subunit 2)
- CHP1 (calcineurin like EF-hand protein 1)
- GNAQ (G protein subunit alpha q)
- GNAS (GNAS complex locus)
- GPR68 (G protein-coupled receptor 68)
- KCNK1 (potassium two pore domain channel subfamily K member 1)
- KCNK15 (potassium two pore domain channel subfamily K member 15)
- KCNK3 (potassium two pore domain channel subfamily K member 3)
- KCNK4 (potassium two pore domain channel subfamily K member 4)
- KCNK9 (potassium two pore domain channel subfamily K member 9)
- PKD1L3 (polycystin 1 like 3, transient receptor potential channel interacting)
- PKD2L1 (polycystin 2 like 1, transient receptor potential cation channel)
- RAB11B (RAB11B, member RAS oncogene family)
- RAB11FIP5 (RAB11 family interacting protein 5)
- SCNN1A (sodium channel epithelial 1 subunit alpha)
- SCNN1B (sodium channel epithelial 1 subunit beta)
- SCNN1D (sodium channel epithelial 1 subunit delta)
- SCNN1G (sodium channel epithelial 1 subunit gamma)
- TRPV1 (transient receptor potential cation channel subfamily V member 1)
